# BIOCARTA_SHH_PATHWAY

Organism: Homo sapiens
Source: MSigDB 2026.2.Hs, BioCarta pathways

Sonic Hedgehog (Shh) Pathway. Sonic Hedgehog (Shh) is one of a family of three secreted proteins, including Indian Hedgehog (Ihh) and Desert Hedgehog (Dhh), that play distinct and crucial roles in development. The morphogenic signal Shh provides in the developing CNS induces proliferation of neuronal precursor cells in the developing cerebellum and other tissues. Proliferative signaling by Shh is involved in the development of cancer, including specific brain and skin cancers such as basal cell carcinomas, while activation of Shh signaling in neurons may also provide a means to induce neuronal regeneration. Mitogenic Shh signaling does not appear to involve Map kinase pathways, but may involve induction of Cyclin D1 expression to maintain Rb in the hyperphosphorylated state and allow progression through the G1 phase of the cell cycle. Activation of myc may be one mechanism by which Shh induces cell cycle progression. Activation of Shh proliferative signaling occurs through binding to a receptor complex including Patched (Ptc-1) and Smoothened, a G-protein coupled receptor. Patched is an integral membrane protein with twelve transmembrane domains that acts as an inhibitor of Smoothened activation. Patched has been classified as a tumor suppressor due to its inhibition of Smoothened and the presence of inactivated Ptc-1 mutations in some cancers. One possibility is that Ptc-1, which resembles transmembrane channels, may not directly associate with Smoothened but may repress Smoothened signaling by transporting an endogenous Smoothened inhibitor across the plasma membrane into the cytoplasm. Small non-peptidic agonists and antagonists of the Shh pathway have been identified and appear to act at the level of the Smoothened receptor, providing pharmacological tools to study Shh signaling. The pathway downstream of the Smoothened receptor has remained somewhat unclear, but involves the Gli family of transcriptional activators, including Gli-1, Gli-2, and Gli-3, homologs of the drosophila gene cubitis interruptis. Kinases including GSK-3 and PKA oppose activation of the Shh pathway, perhaps by regulating the stability of Shh pathway intermediate signaling factors transcription factors. Supressor of Fused (SUFU) interacts directly with Gli proteins, repressing Shh signaling while Dyrk1 is a kinase that acts by a distinct pathway to stimulate Gli1 activation of transcription. The multiplicity of factors involved in Shh signaling creates many opportunities for therapeutic intervention in the treatment of cancer and possibly neurodegenerative diseases.

Members (16):
- DYRK1A (dual specificity tyrosine phosphorylation regulated kinase 1A)
- DYRK1B (dual specificity tyrosine phosphorylation regulated kinase 1B)
- GLI1 (GLI family zinc finger 1)
- GLI2 (GLI family zinc finger 2)
- GLI3 (GLI family zinc finger 3)
- GSK3B (glycogen synthase kinase 3 beta)
- PRKACB (protein kinase cAMP-activated catalytic subunit beta)
- PRKACG (protein kinase cAMP-activated catalytic subunit gamma)
- PRKAR1A (protein kinase cAMP-dependent type I regulatory subunit alpha)
- PRKAR1B (protein kinase cAMP-dependent type I regulatory subunit beta)
- PRKAR2A (protein kinase cAMP-dependent type II regulatory subunit alpha)
- PRKAR2B (protein kinase cAMP-dependent type II regulatory subunit beta)
- PTCH1 (patched 1)
- SHH (sonic hedgehog signaling molecule)
- SMO (smoothened, frizzled class receptor)
- SUFU (SUFU negative regulator of hedgehog signaling)
